Gene set: DIAZEPAM
Species: Homo sapiens
Database: Enrichr library DGIdb Drug Targets 2024
Set type: protein targets of a drug or compound
Resource: https://dgidb.org/

Genes (24):
ALB, CCKBR, G6PD, GABRA1, GABRA2, GABRA3, GABRA4, GABRA5, GABRA6, GABRB1, GABRB2, GABRB3, GABRD, GABRE, GABRG1, GABRG2, GABRG3, GABRP, GABRQ, GABRR1, GABRR2, GABRR3, SLC2A1, TSPO
